# intermediate stratum of isBL

Organism: Mus musculus (genes given as human orthologs)
Source: Harmonizome dataset Allen Brain Atlas Adult Mouse Brain Tissue Gene Expression Profiles
Set type: tissue
Association: gene-tissue associations by differential expression of gene across tissues
Measurement: gene expression by in situ hybridization

High expression (191):
SPX, PLCXD3, PLCE1, HMGCLL1, AWAT2, GJD3, PTGER2, SETD4, FEN1, EVA1C, CGAS, SNAPC5, GPAA1, H2BW2, TVP23A, LMLN, RPL12, ITGA8, PAX5, TUFT1, EXD1, SLC13A1, S100A9, NPAS1, NFKBIB,
IBSP, MAGEB5, WASHC4, HNF1A, GPR20, SIMC1, ERICH6, BLOC1S6, SLC6A2, OVGP1, PLXNA1, TAS2R60, CXCL2, OR13J1, NIPAL2, SPAG11B, IL20RA, RCE1, WNT2, SLC10A2, RNF113A, C8G, NMRK2, GIMAP6, BATF,
TBKBP1, OR4B1, CA1, RPS18, PEG3, SPATA33, S100G, EEF1E1, HEXIM2, COXFA4L2, NQO2, PPP2R2D, VPS33B, CREBRF, CSTPP1, MMP27, C19orf81, PPARGC1A, CHAT, CDC7, FLT3LG, TMEM81, TTC3, DSCC1, RUFY1,
PPEF1, GTPBP4, SMAD9, RAB3GAP1, CRYGD, KCNK5, RNASE1, EYA3, DNAH8, FKBP11, ZNF420, SPSB2, EID3, YTHDC2, GPR139, ACHE, STBD1, NEUROG1, DPM2, SLC4A9, BCHE, COASY, RTKN2, SHROOM4, NEUROD4,
FIGNL1, SLC7A7, RDM1, PTOV1, TMEM154, FAM135A, PROM1, TRIM40, RNF38, GNPDA2, RRAGA, ALG5, CRYGB, PCDHB5, TMEM59L, RANBP6, APOH, EN1, DNAI1, PDCL3, IRX4, CHIC2, NT5C1A, UBQLN2, DRG1,
PMS1, ZSCAN22, GHDC, EPHB1, IPO11, KAT2B, SLC22A15, CSTA, EGFLAM, ACOT4, UBE2U, PSMB9, POFUT1, DES, SHOC1, POLR2M, WDPCP, CTPS2, CASP9, IL12A, SYMPK, MAOA, TMX4, TMEM86B, GPC5,
NHEJ1, BRIX1, CBFB, LOC100506944, PRR14L, TTC23L, LY75, CYTH4, KCNK9, UGT1A6, MED30, RRM2, PIK3C2A, FYTTD1, KCNJ1, MOAP1, MAP3K2, ZNF106, TMEM116, ZNF394, FCHSD2, RRM2B, MCAM, INVS, MCEMP1,
RAC3, WDR75, PAFAH1B3, NDP, PPP2R3A, ARMCX6, USPL1, MUS81, CLEC12B, BTNL9, RINL, PTPN11, NPFF, ITGAD, DISP2, IGSF10

Low expression (178):
DENND10, FBXO6, TIPE1, C6orf15, MYBPC2, KDM8, MYH3, CINP, SH2D4B, PLEK, TRIB3, MATN2, COMMD2, KCNV1, AQR, TRAM2, AP4M1, TDO2, SPTB, OR2T1, GK, INHBC, GBP5, MMP21, PRELID2,
LIPG, HS1BP3, UCP1, SLC46A1, WFDC9, GZMA, CCN4, EIF4EBP2, FAM162B, EHD2, SLURP1, MS4A2, VANGL1, ALG9, SACK1E, OR4E2, DDX3Y, RDH5, CNOT8, COX7A1, DNMT3L, HOXA7, SLC44A3, NEK8, CLDN18,
LYPD8, GALNT7, UBTD2, GPR15, AP5M1, IGFBP1, STMND1, RILPL2, G2E3, PRSS41, MPZL2, C19orf25, TIAM2, MAML3, IL17RE, EGFL6, SLC25A32, RNF2, RTN4RL1, STK3, UGT2B7, SOCS6, CCDC121, HAUS1, PKHD1,
C1QTNF7, ADAMTS15, VPS16, HOXD13, ZBTB22, GEMIN4, CRTC2, ITK, AKT2, ZNF277, MNMIP1, ADAM20, ADI1, C9orf40, SENP1, EFCAB7, OTOR, ALG3, RYR1, C12orf60, RBP1, STOML3, NAA20, CFAP52, NPBWR1,
SLC10A5, TP73, UGT2B10, HTR5A, PLA2G3, FMO5, DLGAP1, C11orf24, RCN3, LIPN, STK4, ACVR1C, TBX10, MPG, CCT6B, ADAMTS18, TWF2, ANGPT2, CARM1, CLDN6, REG3G, FBXO47, GRAP, TICAM1, ANO2,
CPA3, KLF11, HEG1, OR2T8, AP5B1, TXNDC2, TTR, BSX, LAT2, ADAMTS8, BTG3, FARS2, PDC, OR1L6, IFI44L, SPMIP8, CTSK, ANKRD65, IVNS1ABP, BLVRB, RSPO3, IL18, DPT, TAF12, ALPI,
PGK2, PTPN4, DNAH11, SERPINB2, GET4, KICS2, NSMCE1, C4orf17, MFSD2B, CBX2, GK5, TEX26, CUZD1, ATP10B, ARID5A, MGAM, PKD1L2, JMJD8, SEC63, DNASE1L1, ALKBH1, SERP1, NRAS, RPL3L, NEMP1,
F10, RMND5B, STRC
